Organism: Homo sapiens
Source: MSigDB 2026.2.Hs, GO biological process

Members (45):
- DBF4B (DBF4B-CDC7 kinase regulatory subunit)
- DDB1 (damage specific DNA binding protein 1)
- WIZ (WIZ zinc finger)
- LIG3 (DNA ligase 3)
- TIPIN (TIMELESS interacting protein)
- MCM6 (minichromosome maintenance complex component 6)
- SLFN11 (schlafen family member 11)
- FBXO5 (F-box protein 5)
- MCM7 (minichromosome maintenance complex component 7)
- DACH1 (dachshund family transcription factor 1)
- DTL (denticleless E3 ubiquitin protein ligase adapter)
- DYNLL1 (dynein light chain LC8-type 1)
- TIMELESS (timeless circadian regulator)
- ELOB (elongin B)
- MCM4 (minichromosome maintenance complex component 4)
- CDC7 (cell division cycle 7)
- CUL4A (cullin 4A)
- DBF4 (DBF4-CDC7 kinase regulatory subunit)
- MCM2 (minichromosome maintenance complex component 2)
- CUL2 (cullin 2)
- MCM3 (minichromosome maintenance complex component 3)
- NUGGC (nuclear GTPase, germinal center associated)
- AGER (advanced glycosylation end-product specific receptor)
- MCM5 (minichromosome maintenance complex component 5)
- METTL4 (methyltransferase 4, N6-adenosine)
- ENDOG (endonuclease G)
- GMNN (geminin DNA replication inhibitor)
- RBX1 (ring-box 1)
- BCL6 (BCL6 transcription repressor)
- CUL4B (cullin 4B)
- AICDA (activation induced cytidine deaminase)
- TICRR (TOPBP1 interacting checkpoint and replication regulator)
- SSBP1 (single stranded DNA binding protein 1)
- MCIDAS (multiciliate differentiation and DNA synthesis associated cell cycle protein)
- ATRX (ATRX chromatin remodeler)
- GMNC (geminin coiled-coil domain containing)
- NBN (nibrin)
- INO80 (INO80 complex ATPase subunit)
- WRNIP1 (WRN helicase interacting protein 1)
- KAT7 (lysine acetyltransferase 7)
- ELOC (elongin C)
- CDT1 (chromatin licensing and DNA replication factor 1)
- E2F8 (E2F transcription factor 8)
- LRR1 (leucine rich repeat protein 1)
- E2F7 (E2F transcription factor 7)

Set: GOBP_REGULATION_OF_DNA_TEMPLATED_DNA_REPLICATION
regulation of DNA-templated DNA replication
Exact source: GO:0090329
